SLIRP (Homo sapiens): relations recorded in curated interaction databases

SLIRP interacts with AATF (BioGRID) [PMID 31363146]; ACAD9 (BioGRID) [PMID 32877691]; ACAT1 (BioGRID) [PMID 32877691]; ACOT1 (BioGRID) [PMID 32877691]; ACOT2 (BioGRID) [PMID 32877691]; ADRB2 (BioGRID) [PMID 23798571]; AFG3L2 (BioGRID) [PMID 32877691]; ALAS1 (BioGRID) [PMID 32877691]; AMOT (BioGRID) [PMID 32296183]; APP (IntAct/BioGRID) [PMID 25959826]; AR (BioGRID) [PMID 31819114]; ARHGAP36 (IntAct/BioGRID) [PMID 32203420]; ARHGAP42 (BioGRID) [PMID 32203420]; ARHGAP9 (IntAct/BioGRID) [PMID 32203420]; ARHGEF18 (BioGRID) [PMID 32203420]; ARHGEF39 (BioGRID) [PMID 32203420]; ARHGEF40 (IntAct/BioGRID) [PMID 32203420]; ARVCF (BioGRID) [PMID 33961781]; ASB5 (BioGRID) [PMID 24337577]; ATP5F1B (IntAct) [PMID 28892042]; ATP5F1D (BioGRID) [PMID 32877691]; ATP5PB (BioGRID) [PMID 32877691]; ATP5PF (BioGRID) [PMID 32877691]; AUH (BioGRID) [PMID 32877691]; AURKA (BioGRID) [PMID 32989298].
SLIRP interacts with AURKAIP1 (IntAct/BioGRID) [PMID 29568061]; BABAM1 (IntAct/BioGRID) [PMID 19615732]; BCS1L (BioGRID) [PMID 32877691]; BIRC3 (BioGRID) [PMID 30948266]; C1QBP (IntAct/BioGRID) [PMID 28892042, 32877691]; C8orf82 (BioGRID) [PMID 32877691]; CALM1 (BioGRID) [PMID 35271311]; CALM2 (BioGRID) [PMID 35271311]; CALM3 (BioGRID) [PMID 35271311]; CARS2 (BioGRID) [PMID 32877691]; CCDC102B (IntAct/BioGRID) [PMID 25416956]; CCDC90B (BioGRID) [PMID 32877691]; CCT7 (BioGRID) [PMID 31536960]; CDC25C (BioGRID) [PMID 27432908]; CDH1 (BioGRID) [PMID 33961781]; CDK9 (BioGRID) [PMID 26209609]; CFTR (IntAct/BioGRID) [PMID 26618866]; CIT (BioGRID) [PMID 31586073]; CLPP (BioGRID) [PMID 31056398, 32628020]; COA3 (BioGRID) [PMID 23362268]; CS (BioGRID) [PMID 32877691]; CSNK2A1 (IntAct/BioGRID) [PMID 22113938]; CST2 (BioGRID) [PMID 33961781]; CST4 (BioGRID) [PMID 33961781]; CTNNA1 (BioGRID) [PMID 33961781].
SLIRP interacts with CTNNA2 (BioGRID) [PMID 33961781]; CTNNB1 (BioGRID) [PMID 33961781]; DAP3 (BioGRID) [PMID 32877691]; DBT (BioGRID) [PMID 32877691, 33961781]; DDRGK1 (BioGRID) [PMID 32807901]; DDX28 (IntAct/BioGRID) [PMID 28892042, 32877691]; DDX39B (BioGRID) [PMID 32877691]; DGCR2 (BioGRID) [PMID 33961781]; DHX30 (BioGRID) [PMID 32877691]; DKC1 (BioGRID) [PMID 32877691]; DLAT (IntAct/BioGRID) [PMID 28892042, 32877691]; DLD (IntAct) [PMID 28892042]; DLST (IntAct/BioGRID) [PMID 28892042, 32877691]; DMRTB1 (BioGRID) [PMID 34133714]; DSTN (BioGRID) [PMID 22939629]; DUSP1 (IntAct/BioGRID) [PMID 31980649]; ECHDC2 (IntAct/BioGRID) [PMID 26186194, 28514442, 33961781]; ECHS1 (BioGRID) [PMID 32877691]; EFTUD2 (BioGRID) [PMID 28515276]; EGLN3 (BioGRID) [PMID 26972000]; EID1 (BioGRID) [PMID 26631746]; EIF4G2 (BioGRID) [PMID 22939629]; ELAC2 (BioGRID) [PMID 32877691]; ELAVL1 (BioGRID) [PMID 22939629]; EPB41 (IntAct) [PMID 17353931].
SLIRP interacts with ERAL1 (IntAct/BioGRID) [PMID 28892042, 32877691]; ERBB2 (IntAct) [PMID 24189400]; ESR2 (BioGRID) [PMID 29509190]; ESRRB (BioGRID) [PMID 24189400]; ETFA (BioGRID) [PMID 32877691]; ETFB (BioGRID) [PMID 32877691]; EXD2 (BioGRID) [PMID 32877691]; EXOSC8 (BioGRID) [PMID 34133714]; FASTKD2 (IntAct/BioGRID) [PMID 28892042, 32877691]; FASTKD3 (BioGRID) [PMID 32877691]; FASTKD5 (BioGRID) [PMID 32877691]; FBP1 (BioGRID) [PMID 32041737]; FHL3 (IntAct/BioGRID) [PMID 26186194, 28514442]; FTSJ1 (IntAct) [PMID 17353931]; FZR1 (BioGRID) [PMID 33306668]; GAB1 (IntAct/BioGRID) [PMID 31980649]; GADD45GIP1 (BioGRID) [PMID 33961781]; GATD3 (BioGRID) [PMID 32877691]; GFM1 (BioGRID) [PMID 32877691]; GFM2 (BioGRID) [PMID 32877691]; GLS (BioGRID) [PMID 32877691]; GOLGA6L9 (IntAct/BioGRID) [PMID 32296183]; GRSF1 (BioGRID) [PMID 29395067, 32877691]; HADHA (IntAct) [PMID 28892042]; HAUS2 (BioGRID) [PMID 23443559].
SLIRP interacts with HIF1AN (BioGRID) [PMID 26972000]; HINT2 (BioGRID) [PMID 32877691]; HLA-B (IntAct) [PMID 17353931]; HNF4A (BIND) [PMID 14988562]; HNRNPA2B1 (BioGRID) [PMID 22939629]; HNRNPAB (BioGRID) [PMID 32877691]; HNRNPDL (BioGRID) [PMID 32877691]; HNRNPK (BioGRID) [PMID 32877691]; HNRNPL (BioGRID) [PMID 32877691]; HNRNPR (BioGRID) [PMID 22939629, 32877691]; HNRNPUL1 (BioGRID) [PMID 32877691]; HSCB (BioGRID) [PMID 33957083]; HSPA5 (IntAct) [PMID 28892042]; HSPA9 (IntAct) [PMID 28892042]; HSPD1 (IntAct/BioGRID) [PMID 28892042, 29568061]; HTRA2 (IntAct/BioGRID) [PMID 31617661]; IARS2 (BioGRID) [PMID 32877691]; IBA57 (BioGRID) [PMID 32877691]; IFTAP (IntAct) [PMID 35016035]; IGF2BP1 (BioGRID) [PMID 32877691]; ILF3 (BioGRID) [PMID 22939629]; IMMP1L (IntAct/BioGRID) [PMID 31617661]; IMMP2L (IntAct/BioGRID) [PMID 31617661]; INS (BioGRID) [PMID 32457219]; IPO8 (BioGRID) [PMID 32877691].
SLIRP interacts with KGD4 (BioGRID) [PMID 32877691]; KIF14 (BioGRID) [PMID 31586073]; KIF23 (BioGRID) [PMID 31586073]; KRT27 (IntAct/BioGRID) [PMID 32296183]; KRT31 (BioGRID) [PMID 34133714]; KRT40 (IntAct/BioGRID) [PMID 25416956]; LAMA4 (BioGRID) [PMID 31536960]; LETM1 (BioGRID) [PMID 32877691]; LONP1 (BioGRID) [PMID 32877691]; LOXL2 (BioGRID) [PMID 31409639]; LRPPRC (IntAct/BioGRID) [PMID 22045337, 26496610, 28892042, 32877691, 33961781]; LRRK2 (IntAct/BioGRID) [PMID 31046837]; MAFB (BioGRID) [PMID 31822558]; MALSU1 (IntAct) [PMID 28892042]; MAP1B (BioGRID) [PMID 35777956]; MAPT (IntAct) [PMID 35063084]; MCAT (IntAct) [PMID 28892042]; MCF2L2 (BioGRID) [PMID 32203420]; MCUB (BioGRID) [PMID 32877691]; MCUR1 (BioGRID) [PMID 32877691]; MDH2 (BioGRID) [PMID 32877691]; METTL15 (BioGRID) [PMID 32877691]; METTL17 (BioGRID) [PMID 32877691]; MGST3 (IntAct) [PMID 29568061]; MIEF1 (IntAct) [PMID 28892042].
SLIRP interacts with MMAB (BioGRID) [PMID 32877691]; MRM1 (BioGRID) [PMID 29568061]; MRM3 (IntAct/BioGRID) [PMID 28892042, 32877691]; MRPL10 (BioGRID) [PMID 32877691]; MRPL11 (BioGRID) [PMID 32877691]; MRPL12 (BioGRID) [PMID 32877691]; MRPL19 (BioGRID) [PMID 32877691]; MRPL20 (BioGRID) [PMID 32877691]; MRPL21 (BioGRID) [PMID 32877691]; MRPL22 (BioGRID) [PMID 32877691]; MRPL27 (BioGRID) [PMID 32877691]; MRPL28 (BioGRID) [PMID 32877691]; MRPL37 (BioGRID) [PMID 32877691]; MRPL38 (BioGRID) [PMID 32877691]; MRPL4 (BioGRID) [PMID 32877691]; MRPL41 (BioGRID) [PMID 32877691]; MRPL42 (BioGRID) [PMID 32877691]; MRPL43 (BioGRID) [PMID 32877691]; MRPL44 (BioGRID) [PMID 32877691]; MRPL45 (BioGRID) [PMID 32877691]; MRPL46 (BioGRID) [PMID 32877691]; MRPL47 (BioGRID) [PMID 32877691]; MRPL48 (BioGRID) [PMID 32877691]; MRPL49 (BioGRID) [PMID 32877691]; MRPL50 (BioGRID) [PMID 32877691].
SLIRP interacts with MRPL52 (BioGRID) [PMID 32877691]; MRPL53 (BioGRID) [PMID 32877691]; MRPL55 (BioGRID) [PMID 32877691]; MRPL58 (IntAct/BioGRID) [PMID 20186120, 32877691]; MRPL9 (BioGRID) [PMID 32877691]; MRPS10 (BioGRID) [PMID 32877691]; MRPS11 (BioGRID) [PMID 32877691]; MRPS12 (BioGRID) [PMID 32877691]; MRPS14 (BioGRID) [PMID 32877691]; MRPS16 (BioGRID) [PMID 32877691]; MRPS17 (BioGRID) [PMID 32877691]; MRPS18B (BioGRID) [PMID 32877691]; MRPS18C (BioGRID) [PMID 32877691]; MRPS2 (BioGRID) [PMID 32877691]; MRPS21 (BioGRID) [PMID 32877691]; MRPS22 (BioGRID) [PMID 32877691]; MRPS23 (BioGRID) [PMID 32877691]; MRPS24 (BioGRID) [PMID 32877691]; MRPS25 (BioGRID) [PMID 32877691]; MRPS26 (BioGRID) [PMID 32877691]; MRPS27 (BioGRID) [PMID 32877691]; MRPS28 (BioGRID) [PMID 32877691]; MRPS30 (BioGRID) [PMID 32877691]; MRPS31 (BioGRID) [PMID 32877691]; MRPS33 (BioGRID) [PMID 32877691].
SLIRP interacts with MRPS34 (BioGRID) [PMID 32877691]; MRPS35 (BioGRID) [PMID 32877691]; MRPS5 (BioGRID) [PMID 32877691]; MRPS6 (BioGRID) [PMID 32877691]; MRPS7 (BioGRID) [PMID 32877691]; MRPS9 (BioGRID) [PMID 32877691]; MRRF (BioGRID) [PMID 22939629, 32877691]; MTA2 (IntAct/BioGRID) [PMID 31980649]; MTERF3 (IntAct/BioGRID) [PMID 28892042, 32877691]; MTERF4 (IntAct) [PMID 28892042]; MTFMT (BioGRID) [PMID 32877691]; MTG2 (IntAct/BioGRID) [PMID 28892042, 32877691]; MTIF2 (BioGRID) [PMID 32877691]; MTIF3 (BioGRID) [PMID 32877691]; MTNAP1 (BioGRID) [PMID 32877691]; MTPAP (BioGRID) [PMID 32877691]; MTRES1 (BioGRID) [PMID 32877691]; MTRF1 (BioGRID) [PMID 32877691]; MTRF1L (BioGRID) [PMID 32877691]; MTRFR (BioGRID) [PMID 32877691]; MTUS2 (IntAct/BioGRID) [PMID 25416956]; MUC7 (BioGRID) [PMID 33961781]; MYC (BioGRID) [PMID 35013218]; MYCN (BioGRID) [PMID 35013218]; NDUFA12 (BioGRID) [PMID 32877691].
SLIRP interacts with NDUFA2 (BioGRID) [PMID 32877691]; NDUFA5 (BioGRID) [PMID 32877691]; NDUFA6 (BioGRID) [PMID 32877691]; NDUFA7 (BioGRID) [PMID 32877691]; NDUFA9 (BioGRID) [PMID 32877691]; NDUFAB1 (IntAct/BioGRID) [PMID 28892042, 32296183]; NDUFAF2 (BioGRID) [PMID 32877691]; NDUFAF3 (BioGRID) [PMID 32877691]; NDUFAF4 (BioGRID) [PMID 32877691]; NDUFS1 (BioGRID) [PMID 32877691]; NDUFS2 (BioGRID) [PMID 32877691]; NDUFS3 (BioGRID) [PMID 32877691]; NDUFS4 (BioGRID) [PMID 32877691]; NDUFS6 (BioGRID) [PMID 32877691]; NDUFS7 (BioGRID) [PMID 32877691]; NDUFS8 (BioGRID) [PMID 32877691]; NDUFV1 (BioGRID) [PMID 32877691]; NDUFV2 (BioGRID) [PMID 32877691]; NDUFV3 (BioGRID) [PMID 32877691]; NEDD4L (BioGRID) [PMID 32811647]; NFKB1 (BioGRID) [PMID 27609421]; NFS1 (BioGRID) [PMID 32877691]; NGRN (BioGRID) [PMID 32877691]; NME4 (BioGRID) [PMID 32877691]; NOA1 (IntAct) [PMID 28892042].
SLIRP interacts with NSUN4 (IntAct) [PMID 28892042]; NUDCD2 (BioGRID) [PMID 32665550]; OGDH (IntAct/BioGRID) [PMID 28892042, 32877691]; ORC2 (BioGRID) [PMID 33961781]; PABPC4 (BioGRID) [PMID 35271311]; PAM16 (BioGRID) [PMID 32877691]; PARL (IntAct/BioGRID) [PMID 31617661]; PDCD11 (BioGRID) [PMID 32877691]; PDHA1 (IntAct/BioGRID) [PMID 28892042, 32877691]; PDHB (IntAct/BioGRID) [PMID 28892042, 32877691]; PDK1 (IntAct/BioGRID) [PMID 28892042, 29568061]; PDK2 (IntAct) [PMID 28892042]; PDK3 (IntAct) [PMID 28892042]; PHACTR3 (IntAct/BioGRID) [PMID 28330616]; PICK1 (IntAct/BioGRID) [PMID 32296183]; PIN4 (BioGRID) [PMID 22939629]; PKN1 (BioGRID) [PMID 33961781]; PLEKHA4 (BioGRID) [PMID 31091453]; PLEKHG4 (BioGRID) [PMID 32203420]; PMPCA (BioGRID) [PMID 32877691]; PMPCB (BioGRID) [PMID 32877691]; PNMA1 (IntAct/BioGRID) [PMID 25416956]; PNMA8A (BioGRID) [PMID 33961781]; PNPT1 (BioGRID) [PMID 32877691]; POLRMT (IntAct/BioGRID) [PMID 28892042, 32877691].
SLIRP interacts with PPIF (BioGRID) [PMID 22939629, 32877691]; PQBP1 (BioGRID) [PMID 22939629]; PREPL (BioGRID) [PMID 33961781]; PRKN (BioGRID) [PMID 35256949]; PTCD1 (IntAct) [PMID 28892042]; PTCD3 (BioGRID) [PMID 32877691]; PTGES3 (BioGRID) [PMID 35271311]; PTPRR (IntAct/BioGRID) [PMID 31980649]; PYCR1 (BioGRID) [PMID 32877691]; PYCR2 (BioGRID) [PMID 32877691]; RAF1 (BioGRID) [PMID 36244648]; RBM11 (BioGRID) [PMID 32877691]; RBM7 (BioGRID) [PMID 32877691]; RBM8A (BioGRID) [PMID 22939629]; RBPMS (BioGRID) [PMID 34133714]; RC3H1 (BioGRID) [PMID 30209976]; RC3H2 (BioGRID) [PMID 30209976]; RECQL4 (BioGRID) [PMID 29229926]; RFX5 (BioGRID) [PMID 22939629]; RHOG (BioGRID) [PMID 31871319]; RIN3 (IntAct/BioGRID) [PMID 32552912]; RMND1 (BioGRID) [PMID 32877691]; RPL38 (BioGRID) [PMID 22939629]; RPUSD3 (BioGRID) [PMID 32877691]; RPUSD4 (BioGRID) [PMID 32877691].
SLIRP interacts with SBDS (BioGRID) [PMID 22939629]; SCAMP3 (BioGRID) [PMID 22939629]; SF3B4 (BioGRID) [PMID 22939629]; SHMT2 (BioGRID) [PMID 32877691]; SIRT1 (BioGRID) [PMID 32877691]; SLC30A9 (BioGRID) [PMID 32877691]; SLX1A (IntAct/BioGRID) [PMID 19596235]; SLX1B (IntAct/BioGRID) [PMID 19596235]; SMARCB1 (IntAct) [PMID 30108113]; SMYD1 (BioGRID) [PMID 33961781]; SNRNP70 (BioGRID) [PMID 22939629]; SNRPC (BioGRID) [PMID 22939629]; SQSTM1 (BioGRID) [PMID 31536960]; SSBP1 (BioGRID) [PMID 32877691]; STARD8 (BioGRID) [PMID 32203420]; STK40 (IntAct/BioGRID) [PMID 32296183]; STOML2 (BioGRID) [PMID 32877691]; SUCLA2 (BioGRID) [PMID 32877691]; SUGP1 (BioGRID) [PMID 22939629]; TACO1 (BioGRID) [PMID 32877691]; TBRG4 (BioGRID) [PMID 32877691]; TEFM (BioGRID) [PMID 32877691]; TFAM (BioGRID) [PMID 32877691]; TFB1M (IntAct) [PMID 28892042]; TIMM44 (BioGRID) [PMID 32877691].
SLIRP interacts with TMEM70 (BioGRID) [PMID 32877691]; TNFSF13B (IntAct/BioGRID) [PMID 30833792]; TNIP2 (BioGRID) [PMID 27609421]; TRAF6 (IntAct) [PMID 17353931]; TRIM67 (BioGRID) [PMID 36215168]; TRMT10C (BioGRID) [PMID 32877691]; TRMT61B (IntAct/BioGRID) [PMID 29568061]; TRUB2 (BioGRID) [PMID 32877691]; TSFM (BioGRID) [PMID 32877691]; TUFM (BioGRID) [PMID 32877691]; U2AF2 (BioGRID) [PMID 22939629]; UBE2O (BioGRID) [PMID 36273042]; VAMP5 (IntAct/BioGRID) [PMID 30833792]; VARS2 (BioGRID) [PMID 32877691]; VCAM1 (IntAct) [PMID 22623428]; VCP (BioGRID) [PMID 23443559]; VWA8 (BioGRID) [PMID 32877691]; WDR5 (BioGRID) [PMID 33022573]; WDR83 (BioGRID) [PMID 26186194]; WTAP (IntAct/BioGRID) [PMID 29507755, 32296183]; XRCC6 (BioGRID) [PMID 31536960]; YARS2 (IntAct) [PMID 28892042]; YBX1 (IntAct) [PMID 28892042]; ZCCHC8 (BioGRID) [PMID 32877691]; ZFP36L2 (BioGRID) [PMID 29449217].
SLIRP interacts with ZFR (BioGRID) [PMID 32877691]; ZG16B (BioGRID) [PMID 33961781]; ZRANB1 (BioGRID) [PMID 35944360].